Gene set: Chronic cough
Species: Homo sapiens
Database: Enrichr library DisGeNET
Set type: genes associated with a disease
Resource: https://www.disgenet.org

Genes (10):
CSF2, TRPV1, TRPV4, ACE, TGFB1, CYP3A5, IL5, CRP, TACR2, CXCL8
